# response to decreased oxygen levels (GO:0036293)

Organism: Mus musculus
Source: miEAA, GO Annotations indirect mature

microRNAs (8):
mmu-miR-26a-5p mmu-miR-9-5p mmu-miR-543-3p mmu-miR-335-3p mmu-miR-135a-5p mmu-miR-135b-5p mmu-miR-340-5p mmu-miR-149-5p
